# abnormal white fat cell morphology

Organism: Mus musculus
Source: Mouse Genome Informatics, Mammalian Phenotype annotations of single-gene genotypes

any structural anomaly of fat cells with light coloration and few mitochondria; these contain a scant ring of cytoplasm surrounding a single large lipid droplet or vacuole

Genes whose perturbation gives this phenotype (13):
- Pparg (peroxisome proliferator activated receptor gamma): Pparg<tm2(tTA)Yba>/Pparg<+> PMID:17921248
- Agpat2 (1-acylglycerol-3-phosphate O-acyltransferase 2): Agpat2<Gt(OST438470)Lex>/Agpat2<Gt(OST438470)Lex> PMID:21051554
- Pck1 (phosphoenolpyruvate carboxykinase 1, cytosolic): Pck1<tm1.1Lre>/Pck1<tm1.1Lre> PMID:11792850
- Crhr2 (corticotropin releasing hormone receptor 2): Crhr2<tm1Klee>/Crhr2<tm1Klee> PMID:12746321
- Bscl2 (BSCL2 lipid droplet biogenesis associated, seipin): Bscl2<tm1.1Lchan>/Bscl2<tm1.1Lchan> PMID:22269949
- Plin3 (perilipin 3): Plin3<tm1.1Jbki>/Plin3<tm1.1Jbki> PMID:29440067
- Ehd2 (EH-domain containing 2): Ehd2<tm1.1Cbm>/Ehd2<tm1.1Cbm>
- Lipe (lipase E, hormone sensitive type): Lipe<tm1Land>/Lipe<tm1Land> PMID:18335062
- Insig1 (insulin induced gene 1): Insig1<tm1.1Aztc>/Insig1<tm1.1Aztc> PMID:23919961
- Il11 (interleukin 11): Il11<tm1Moto>/Il11<tm1Moto> PMID:36424386
- Plin2 (perilipin 2): Plin2<tm1.1Asg>/Plin2<tm1.1Asg> PMID:23402988
- Snrk (SNF related kinase): Snrk<tm1Hxu>/Snrk<+> PMID:29298809
- Samd4 (sterile alpha motif domain containing 4): Samd4<m1Btlr>/Samd4<m1Btlr> PMID:24799716

Further genes annotated to more specific terms (115):
- Abhd6 (abhydrolase domain containing 6)
- Adcy3 (adenylate cyclase 3)
- Adgra1 (adhesion G protein-coupled receptor A1)
- Agtr2 (angiotensin II receptor, type 2)
- Aida (axin interactor, dorsalization associated)
- Akr1b7 (aldo-keto reductase family 1, member B7)
- Alkal2 (ALK and LTK ligand 2)
- Apmap (adipocyte plasma membrane associated protein)
- Apol6 (apolipoprotein L 6)
- Arhgef11 (Rho guanine nucleotide exchange factor 11)
- Arrdc3 (arrestin domain containing 3)
- Arv1 (ARV1 homolog, fatty acid homeostasis modulator)
- Asap1 (ArfGAP with SH3 domain, ankyrin repeat and PH domain1)
- Bmal1 (basic helix-loop-helix ARNT like 1)
- C2cd5 (C2 calcium-dependent domain containing 5)
- Cav1 (caveolin 1, caveolae protein)
- Ccdc3 (coiled-coil domain containing 3)
- Ccdc92 (coiled-coil domain containing 92)
- Ccny (cyclin Y)
- Cdkn1a (cyclin dependent kinase inhibitor 1A)
- Cdkn1b (cyclin dependent kinase inhibitor 1B)
- Ces1d (carboxylesterase 1D)
- Ces1g (carboxylesterase 1G)
- Cidea (cell death-inducing DNA fragmentation factor, alpha subunit-like effector A)
- Clstn3 (calsyntenin 3)
- Cmklr2 (chemerin chemokine-like receptor 2)
- Cnot3 (CCR4-NOT transcription complex, subunit 3)
- Coprs (coordinator of PRMT5, differentiation stimulator)
- Creb3 (cAMP responsive element binding protein 3)
- Crtc3 (CREB regulated transcription coactivator 3)
- Cspg4 (chondroitin sulfate proteoglycan 4)
- Cyp4x1 (cytochrome P450, family 4, subfamily x, polypeptide 1)
- Enpp1 (ectonucleotide pyrophosphatase/phosphodiesterase 1)
- Epg5 (ectopic P-granules 5 autophagy tethering factor)
- Eprs1 (glutamyl-prolyl-tRNA synthetase 1)
- Esr1 (estrogen receptor 1 (alpha))
- Esrra (estrogen related receptor, alpha)
- Fam13a (family with sequence similarity 13, member A)
- Fcor (Foxo1 corepressor)
- Ffar4 (free fatty acid receptor 4)
- Fgf21 (fibroblast growth factor 21)
- Fgl1 (fibrinogen-like protein 1)
- Fmo5 (flavin containing monooxygenase 5)
- Foxa3 (forkhead box A3)
- Foxo6 (forkhead box O6)
- Fto (FTO alpha-ketoglutarate dependent dioxygenase)
- G0s2 (G0/G1 switch gene 2)
- Gk5 (glycerol kinase 5)
- Hdc (histidine decarboxylase)
- Hif1an (hypoxia-inducible factor 1, alpha subunit inhibitor)
- Ifrd1 (interferon-related developmental regulator 1)
- Ifrd2 (interferon-related developmental regulator 2)
- Igf2bp2 (insulin-like growth factor 2 mRNA binding protein 2)
- Kdm3a (lysine (K)-specific demethylase 3A)
- Ksr1 (kinase suppressor of ras 1)
- Lclat1 (lysocardiolipin acyltransferase 1)
- Lep (leptin)
- Lepr (leptin receptor)
- Lgals12 (lectin, galactose binding, soluble 12)
- Lipa (lipase A, lysosomal acid type)
- Lncenc1 (long non-coding RNA, embryonic stem cells expressed 1)
- Lnpep (leucyl/cystinyl aminopeptidase)
- Lpin1 (lipin 1)
- Lyplal1 (lysophospholipase-like 1)
- Maf1 (MAF1 homolog, negative regulator of RNA polymerase III)
- Mc3r (melanocortin 3 receptor)
- Mfsd2a (MFSD2 lysolipid transporter A, lysophospholipid)
- Mir22 (microRNA 22)
- Mir378a (microRNA 378a)
- Mirc54
- Mpzl3 (myelin protein zero-like 3)
- Mrap2 (melanocortin 2 receptor accessory protein 2)
- Ncoa3 (nuclear receptor coactivator 3)
- Ncor1 (nuclear receptor co-repressor 1)
- Ncor2 (nuclear receptor co-repressor 2)
- Ninj2 (ninjurin 2)
- Nos3 (nitric oxide synthase 3, endothelial cell)
- Npr3 (natriuretic peptide receptor 3)
- Nr1h4 (nuclear receptor subfamily 1, group H, member 4)
- Nr2c2 (nuclear receptor subfamily 2, group C, member 2)
- Oma1 (OMA1 zinc metallopeptidase)
- Opn3 (opsin 3)
- Or12d17 (olfactory receptor family 12 subfamily D member 17)
- Pcna (proliferating cell nuclear antigen)
- Pgrmc1 (progesterone receptor membrane component 1)
- Phf2 (PHD finger protein 2)
- Pik3r1 (phosphoinositide-3-kinase regulatory subunit 1)
- Plaat3 (phospholipase A and acyltransferase 3)
- Plin1 (perilipin 1)
- Plscr3 (phospholipid scramblase 3)
- Pnliprp1 (pancreatic lipase related protein 1)
- Pon3 (paraoxonase 3)
- Ppargc1b (peroxisome proliferative activated receptor, gamma, coactivator 1 beta)
- Prdx3 (peroxiredoxin 3)
- Prkag2 (protein kinase, AMP-activated, gamma 2 non-catalytic subunit)
- Ptpn11 (protein tyrosine phosphatase, non-receptor type 11)
- Rab18 (RAB18, member RAS oncogene family)
- Rapgef3 (Rap guanine nucleotide exchange factor (GEF) 3)
- Rbl1 (RB transcriptional corepressor like 1)
- Reep1 (receptor accessory protein 1)
- Saa3 (serum amyloid A 3)
- Serpina3c (serine (or cysteine) peptidase inhibitor, clade A, member 3C)
- Sertad2 (SERTA domain containing 2)
- Sik2 (salt inducible kinase 2)
- Sln (sarcolipin)
- Snap25 (synaptosomal-associated protein 25)
- Sprtn (SprT-like N-terminal domain)
- Sra1 (steroid receptor RNA activator 1)
- Tbc1d4 (TBC1 domain family, member 4)
- Tgfb1 (transforming growth factor, beta 1)
- Tlr2 (toll-like receptor 2)
- Trib1 (tribbles pseudokinase 1)
- Wdr13 (WD repeat domain 13)
- Zbtb22 (zinc finger and BTB domain containing 22)
- Zfp516 (zinc finger protein 516)

Identifier: MP:0009117
Synonyms: abnormal white adipocyte morphology; abnormal white lipocyte morphology
Parent terms: is a abnormal white adipose tissue morphology; is a abnormal fat cell morphology
Child terms with annotated genes: abnormal white fat cell lipid droplet size (14); abnormal white fat cell number (25); abnormal white fat cell size (101); abnormal white fat cell differentation (7)
